Organism: Mus musculus
Source: miEAA, miRWalk GO mature

microRNAs (8):
- mmu-miR-9-5p
- mmu-miR-297a-5p
- mmu-miR-324-3p
- mmu-miR-425-5p
- mmu-miR-19b-3p
- mmu-miR-149-5p
- mmu-miR-124-3p
- mmu-miR-7b-5p

microRNA set: GO0070032 synaptobrevin 2 snap 25 syntaxin 1a complexin i complex
